GO term: protein import into peroxisome membrane
Species: Bos taurus
Database: Gene Ontology annotations
Description: The targeting of proteins into the peroxisomal membrane. The process is not well understood, but both signals and mechanism differ from those involved in peroxisomal matrix protein import.
Identifier: GO:0045046
Synonyms: peroxisome membrane protein import; protein transport into peroxisome membrane
Parent terms: is a intracellular protein transport; is a peroxisomal membrane transport; is a protein localization to membrane; is a protein localization to peroxisome; is a establishment of protein localization to peroxisome; is a establishment of protein localization to membrane
Aspect: biological process
Evidence codes: IBA biological aspect of ancestor; IEA electronic annotation; ISS sequence or structural similarity

Genes annotated directly (6):
- PEX16 (peroxisomal biogenesis factor 16): involved in, ISS
- PEX3 (peroxisomal biogenesis factor 3): involved in, IEA; IBA
- PEX26 (peroxisomal biogenesis factor 26): involved in, IEA
- RAB8B (RAB8B, member RAS oncogene family): involved in, IEA
- PEX19 (peroxisomal biogenesis factor 19): involved in, IBA; IEA
- PEX5 (peroxisomal biogenesis factor 5): involved in, IEA
